Gene set: abnormal liver size
Species: Mus musculus (genes given as human orthologs)
Database: Harmonizome dataset MPO Gene-Phenotype Associations
Description: anomaly in the average size of the liver (Mammalian Phenotype Ontology, MP_0004848)
Link: http://www.informatics.jax.org/searches/Phat.cgi?id=MP:0004848
Set type: phenotype
Association: gene-phenotype associations from phenotyping studies of knockout mice
Measurement: association by various assays depending on phenotype

Genes (307):
KLF6, SMAP1, FASLG, XBP1, PTN, DNAJC15, CUL3, KRT18, IGFBP2, MTHFD2, NOS3, SERPINA12, SMG1, IKZF1, IKBKB, GPR12, SCP2, CBFB, KIFAP3, KAT6A, CYP1A1, CYP11B2, ABCB11, ASXL1, MGAT3,
SIRT7, PBRM1, RB1, ERCC5, MSTN, SLC5A10, EGR1, PCK1, EFEMP1, LDLR, GAB1, SPI1, FABP5, IL1R1, PTPN11, KLF3, A2M, HADHA, SC5D, AGT, NODAL, IGFBP3, SPTA1, SMPD1, G6PC1,
CIAPIN1, AGPAT2, PKHD1, PBX1, BAG1, PPARG, KMT2B, ATP8B1, SOX17, BMP5, KISS1, GBA1, CXCL14, SRA1, HIF1AN, GRB10, ADAR, PREX1, ABCB4, GTF2IRD1, SLC37A4, SIK3, CAV1, SLC20A1, KITLG,
CTHRC1, CES1, RUNX2, PDCD1, TSC1, WWOX, BCS1L, PAPPA2, ANK1, SLC16A1, DLK1, OSMR, TSC2, RASGRP1, PNLIP, BBS4, CTSG, INSR, MTSS1, NPC1, FLI1, PKD2, ARG1, ATR, PROX1,
EPOR, NFE2L1, BSCL2, NPBWR1, MDM2, MAPK6, ARID4A, FGF21, PDGFB, RAF1, KISS1R, UROS, NR1H3, KL, PPARGC1B, ARIH2, ACOX1, TET2, ABCG5, CBS, MAT1A, ANGPTL3, BPNT1, RDH10, SELENBP1,
SNX27, NLRP3, SOCS1, GPI, STK11, RELA, SNORD50B, OTC, GPER1, FABP6, ZDHHC13, MYCN, PPARA, RXRA, JAK1, KLF1, DYRK1A, WHRN, AHR, STARD10, EIF3M, JAK2, TBX3, STX2, THRA,
FABP2, BSG, BAG3, LIPA, KCNQ1OT1, MARVELD2, CCNG1, BCKDK, HLX, NDFIP1, NR1H4, POU2F1, TACC3, RCAN2, IRF8, MAPK14, SERTAD2, PEX7, ASIP, TXNIP, BHLHA15, LDHA, NFE2L2, DICER1, STEAP4,
YBX1, MDK, TKT, FADS2, CYP19A1, ENTPD5, PLA2G1B, DRD2, UACA, XIRP2, NEIL1, SCG5, TMOD3, ADA, CXCR2, MET, EIF6, MAPK8IP1, TCEA1, STAT5B, JARID2, ACAN, LIG1, SGSH, EIF2AK4,
PRL, CSHL1, AMACR, ZFPM1, IGF2R, ARHGAP1, SIAH1, HNF1A, POMC, LTA, MC4R, CHST14, GATA1, KRAS, FFAR4, JUND, GSTZ1, KMT2A, AIP, SLC13A1, TTC7A, RDH16, GLB1, ACVRL1, CCBE1,
FAS, ALMS1, SPTBN1, ABCC2, TNF, LEP, BRD1, CTSA, WNT5A, NCOR1, MLXIPL, OPA3, FOXP3, MEIS1, TP53, SOD2, OCA2, EPO, BHMT, LACTB2, HGF, LGR4, STARD4, ERN1, SOCS3,
NCOA3, SEC61A1, SPEN, LHX2, LGMN, CLCA2, SENP1, LSR, DECR1, TNFRSF11A, SPTB, NF2, FGL1, NCOA6, APC, TNIP1, PREP, JMJD6, NEGR1, PSAP, NF1, GNMT, G0S2, MBTD1, CYBRD1,
ESR2, DNMT3B, MYB, GATA2, XYLT2, DEDD, ARF6, CRBN, BCAR1, TRAF6, CNOT3, PPT2, WT1, LEPR, MBD5, ZFPM2, CCR2, SP3, GRB14, SNORD50A, COL1A1, GHR, NPY6RP, CASP8, IFITM1,
XPA, IGF2, JUP, LPIN1, DUSP1, ARID3A, FECH
